Organism: Homo sapiens
Source: Rat Genome Database disease ontology annotations
Evidence codes: EXP inferred from experiment; IAGP association of genotype and phenotype

Genes annotated directly (1):
- RPS6KA3 (ribosomal protein S6 kinase A3): EXP from CTD; IAGP from ClinVar; IAGP from OMIM; 6 more

Disease: non-syndromic X-linked intellectual disability 19
A non-syndromic X-linked intellectual disability characterized by mild to moderate intellectual disability that has material basis in hemizygous or heterozygous mutation in the RPS6KA3 gene on chromosome Xp22.12.
Identifier: DOID:0112019
Synonyms: INTELLECTUAL DISABILITY, X-LINKED 19; MRX19; XLID19; X-linked intellectual developmental disorder 19; X-linked mental retardation 19
Parent terms: is a non-syndromic X-linked intellectual disability; is a X-linked dominant disease
